P1.p
Caenorhabditis elegans, WormBase anatomy annotations

descendent cell of P1, posterior

Identifier: WBbt:0006889
Parent terms: is a post-embryonic cell

Genes expressed here (11):
- ddb-1 (DNA damage-binding protein 1): WBPaper00028868
- sel-2 (Putative neurobeachin homolog): uncertain, WBPaper00005281
- ect-2 (Protein ECT2): WBPaper00026774
- lin-14 (Protein lin-14): WBPaper00001137; WBPaper00001468
- ref-2 (Zinc finger transcription factor ref-2): WBPaper00005355
- lin-12 (lin-12/Notch intracellular domain): WBPaper00041920
- sur-2 (Mediator of RNA polymerase II transcription subunit 23): WBPaper00002286
- nhr-25 (Nuclear hormone receptor family member nhr-25): WBPaper00024419
- sur-5 (Acetoacetyl-CoA synthetase): uncertain, WBPaper00003142
- cki-1 (Cyclin-dependent kinase inhibitor 1): WBPaper00029059
- ceh-20 (Homeobox protein ceh-20): WBPaper00025016
